Set: hsa-miR-324-5p
Species: Homo sapiens
Database: Harmonizome dataset TargetScan Predicted Conserved microRNA Targets
Link: http://www.targetscan.org/cgi-bin/targetscan/vert_70/targetscan.cgi?mirg=hsa-miR-324-5p
Set type: microRNA
Association: target gene-microRNA associations predicted using conserved miRNA seed sequences
Measurement: association by computational motif search

Genes (141):
- VDAC1 (voltage dependent anion channel 1)
- TMCC1 (transmembrane and coiled-coil domain family 1)
- PCYT1B (phosphate cytidylyltransferase 1B, choline)
- AP1G1 (adaptor related protein complex 1 subunit gamma 1)
- GAN (gigaxonin)
- ELAVL1 (ELAV like RNA binding protein 1)
- PCDH19 (protocadherin 19)
- YIPF6 (Yip1 domain family member 6)
- NIPBL (NIPBL cohesin loading factor)
- GPR107 (G protein-coupled receptor 107)
- FBXO11 (F-box protein 11)
- DCX (doublecortin)
- LYZL4 (lysozyme like 4)
- SEPTIN3 (septin 3)
- CUEDC2 (CUE domain containing 2)
- SP1 (Sp1 transcription factor)
- UNC5C (unc-5 netrin receptor C)
- CDS1 (CDP-diacylglycerol synthase 1)
- TMEM229B (transmembrane protein 229B)
- MGAT3 (beta-1,4-mannosyl-glycoprotein 4-beta-N-acetylglucosaminyltransferase)
- BRD2 (bromodomain containing 2)
- ABRAXAS2 (abraxas 2, BRISC complex subunit)
- RNF170 (ring finger protein 170)
- ZNF512B (zinc finger protein 512B)
- TMEM135 (transmembrane protein 135)
- RCAN1 (regulator of calcineurin 1)
- SLITRK4 (SLIT and NTRK like family member 4)
- JMY (junction mediating and regulatory protein, p53 cofactor)
- TAF1 (TATA-box binding protein associated factor 1)
- SLCO3A1 (solute carrier organic anion transporter family member 3A1)
- PRKCG (protein kinase C gamma)
- RUNX1 (RUNX family transcription factor 1)
- TAFA2 (TAFA chemokine like family member 2)
- PBX1 (PBX homeobox 1)
- DLG4 (discs large MAGUK scaffold protein 4)
- ZFX (zinc finger protein X-linked)
- APOLD1 (apolipoprotein L domain containing 1)
- AMER1 (APC membrane recruitment protein 1)
- GJC1 (gap junction protein gamma 1)
- PSME3 (proteasome activator subunit 3)
- ST6GAL2 (ST6 beta-galactoside alpha-2,6-sialyltransferase 2)
- METAP2 (methionyl aminopeptidase 2)
- SUPT6H (SPT6 homolog, histone chaperone and transcription elongation factor)
- MOCS1 (molybdenum cofactor synthesis 1)
- PHC1 (polyhomeotic homolog 1)
- CUL5 (cullin 5)
- RAN (RAN, member RAS oncogene family)
- RIMBP2 (RIMS binding protein 2)
- KLF3 (KLF transcription factor 3)
- SRF (serum response factor)
- LMX1A (LIM homeobox transcription factor 1 alpha)
- BASP1 (brain abundant membrane attached signal protein 1)
- RBFOX2 (RNA binding fox-1 homolog 2)
- GON4L (gon-4 like)
- INTS7 (integrator complex subunit 7)
- ZC3H4 (zinc finger CCCH-type containing 4)
- TBC1D2 (TBC1 domain family member 2)
- TET3 (tet methylcytosine dioxygenase 3)
- GGT7 (gamma-glutamyltransferase 7)
- SHPK (sedoheptulokinase)
- ZHX3 (zinc fingers and homeoboxes 3)
- CHIC1 (cysteine rich hydrophobic domain 1)
- SLC23A2 (solute carrier family 23 member 2)
- SCAMP5 (secretory carrier membrane protein 5)
- CAMKV (CaM kinase like vesicle associated)
- KLF6 (KLF transcription factor 6)
- FOXO1 (forkhead box O1)
- SLC25A25 (solute carrier family 25 member 25)
- SLC6A4 (solute carrier family 6 member 4)
- SMARCD1 (SWI/SNF related BAF chromatin remodeling complex subunit D1)
- GRIK3 (glutamate ionotropic receptor kainate type subunit 3)
- KAZN (kazrin, periplakin interacting protein)
- CCM2L (CCM2 like scaffold protein)
- FUBP1 (far upstream element binding protein 1)
- HMGB3 (high mobility group box 3)
- AP2A1 (adaptor related protein complex 2 subunit alpha 1)
- PTPRD (protein tyrosine phosphatase receptor type D)
- DCHS1 (dachsous cadherin-related 1)
- MIP (major intrinsic protein of lens fiber)
- ZC3H7B (zinc finger CCCH-type containing 7B)
- ZNF532 (zinc finger protein 532)
- RAPH1 (Ras association (RalGDS/AF-6) and pleckstrin homology domains 1)
- RYBP (RING1 and YY1 binding protein)
- KLF13 (KLF transcription factor 13)
- GNB1 (G protein subunit beta 1)
- GPX3 (glutathione peroxidase 3)
- RAP1A (RAP1A, member of RAS oncogene family)
- YOD1 (YOD1 deubiquitinase)
- LRCH1 (leucine rich repeats and calponin homology domain containing 1)
- SOS1 (SOS Ras/Rac guanine nucleotide exchange factor 1)
- SPATA31D3 (SPATA31 subfamily D member 3)
- LHFPL4 (LHFPL tetraspan subfamily member 4)
- FBXW2 (F-box and WD repeat domain containing 2)
- CHMP4C (charged multivesicular body protein 4C)
- CNOT2 (CCR4-NOT transcription complex subunit 2)
- ARF3 (ARF GTPase 3)
- FYTTD1 (forty-two-three domain containing 1)
- DMPK (DM1 protein kinase)
- PPP2R5D (protein phosphatase 2 regulatory subunit B'delta)
- CDC42BPA (CDC42 binding protein kinase alpha)
- ABL2 (ABL proto-oncogene 2, non-receptor tyrosine kinase)
- MAFB (MAF bZIP transcription factor B)
- GDF6 (growth differentiation factor 6)
- LGI2 (leucine rich repeat LGI family member 2)
- MCTS1 (MCTS1 re-initiation and release factor)
- EGR2 (early growth response 2)
- PIP4K2C (phosphatidylinositol-5-phosphate 4-kinase type 2 gamma)
- PAFAH1B1 (platelet activating factor acetylhydrolase 1b regulatory subunit 1)
- NRG2 (neuregulin 2)
- SMAD2 (SMAD family member 2)
- MARCHF1 (membrane associated ring-CH-type finger 1)
- EYA4 (EYA transcriptional coactivator and phosphatase 4)
- SMARCA4 (SWI/SNF related BAF chromatin remodeling complex subunit ATPase 4)
- FBXL2 (F-box and leucine rich repeat protein 2)
- ATXN7 (ataxin 7)
- SMG1 (SMG1 nonsense mediated mRNA decay associated PI3K related kinase)
- EIF4EBP2 (eukaryotic translation initiation factor 4E binding protein 2)
- SBNO1 (strawberry notch homolog 1)
- SOX1 (SRY-box transcription factor 1)
- ELAVL2 (ELAV like RNA binding protein 2)
- SAMD8 (sterile alpha motif domain containing 8)
- RNF44 (ring finger protein 44)
- ANKRD13C (ankyrin repeat domain 13C)
- MLEC (malectin)
- POU3F1 (POU class 3 homeobox 1)
- DENND1B (DENN domain containing 1B)
- NUP58 (nucleoporin 58)
- ESRRG (estrogen related receptor gamma)
- PELI2 (pellino E3 ubiquitin protein ligase family member 2)
- NFAT5 (nuclear factor of activated T cells 5)
- STRN (striatin)
- LDLRAD4 (low density lipoprotein receptor class A domain containing 4)
- TP53INP2 (tumor protein p53 inducible nuclear protein 2)
- SETBP1 (SET binding protein 1)
- SHANK2 (SH3 and multiple ankyrin repeat domains 2)
- RNF169 (ring finger protein 169)
- HNRNPA3 (heterogeneous nuclear ribonucleoprotein A3)
- ACVR2B (activin A receptor type 2B)
- TRPS1 (transcriptional repressor GATA binding 1)
- SOX11 (SRY-box transcription factor 11)
- XPO4 (exportin 4)
